GO term: regulation of ribosome biogenesis
Species: Gallus gallus
Database: Gene Ontology annotations
Description: Any process that modulates the rate, frequency or extent of ribosome biogenesis. Ribosome biogenesis is the cellular process that results in the biosynthesis of constituent macromolecules, assembly, and arrangement of constituent parts of ribosome subunits.
Identifier: GO:0090069
Parent terms: is a regulation of cellular component biogenesis
Regulates: regulates ribosome biogenesis
Child terms with annotated genes: positive regulation of ribosome biogenesis (1); negative regulation of ribosome biogenesis (1)
Aspect: biological process
Evidence codes: IEA electronic annotation

Genes annotated directly: involved in, IEA (5):
C23H1ORF109, CINP, SPATA5L1, SPATA5, METTL18

Further genes annotated to more specific terms (2):
- USP16 (ubiquitin specific peptidase 16)
- KAT2B (lysine acetyltransferase 2B)
